Ezh1 (enhancer of zeste 1 polycomb repressive complex 2 subunit)
Mus musculus, TFLink, small-scale evidence

Targets (1):
- Tollip (toll interacting protein): inferred by curator [TRRUST]; PMID 29087512, 25687760
